# PMC6369536-LSA-2018-00228 TableS4.xlsx-Summary aKG Effect DEG Lists-143B RMA Process 11 Common DEGs In Up And Down Of Rho 0 Rho aKG Null Effect

Organism: Homo sapiens
Source: Enrichr library Rummagene signatures
Set type: gene sets mined from supplementary tables of open-access papers
Resource: https://rummagene.com/

Labelled up (11):
IDS, DOCK1, NR2C1, VSIG10, SLC4A8, RPL31, HDAC8, GLS, PSMG4, SLC13A3, ALDH1A3

Study: PMC6369536
